Stargardt disease 5
Mus musculus, Alliance of Genome Resources disease annotations

A stargardt disease that is characterized by onset of macular dystrophy in the fifth decade of life, with mildly reduced visual acuity and normal amplitudes on electroretinography and has material basis in homozygous mutation in the RDH8 gene on chromosome 19p13.

Identifier: DOID:0061240
Synonyms: STGD5
Parent terms: is a autosomal recessive disease; is a Stargardt disease
Evidence codes: IEA electronic annotation

Associated genes (1):
- Rdh8 (retinol dehydrogenase 8): implicated via orthology, IEA based on RDH8 (Hsa)
